Organism: Mus musculus
Source: singleCellBase
Tissue: Frontal cortex

Markers, PMID 31519873 (1):
C1qa

Markers, PMID 31606247 (1):
Aif1

Cell type: Microglia cells, Frontal cortex
Papers: Cell type-specific transcriptional programs in Mouse prefrontal cortex during adolescence and addiction | Recapitulation and Reversal of Schizophrenia-Related Phenotypes in Setd1a-Deficient Mouse
